# chromatoid body

Organism: Danio rerio
Source: Gene Ontology annotations
Aspect: cellular component
Evidence codes: IDA direct assay; ISS sequence or structural similarity

A ribonucleoprotein complex found in the cytoplasm of male germ cells, composed of exceedingly thin filaments that are consolidated into a compact mass or into dense strands of varying thickness that branch to form an irregular network. Contains mRNAs, miRNAs, and protein components involved in miRNA processing (such as Argonaute proteins and the endonuclease Dicer) and in RNA decay (such as the decapping enzyme DCP1a and GW182).

Genes annotated directly (2):
- tdrd6a (tudor domain containing 6a): located in, IDA PMID:30086300
- tdrd5 (tudor domain containing 5): located in, ISS

Identifier: GO:0033391
Parent terms: is a cytoplasmic ribonucleoprotein granule
